Organism: Candidozyma auris
Source: Gene Ontology annotations
Aspect: biological process
Evidence codes: IEA electronic annotation

Genes annotated directly (1):
- B9J08_003252: acts upstream of or within, IEA

GO term: selenoneine biosynthetic process
The chemical reactions and pathways resulting in the formation of selenoneine.
Identifier: GO:1903257
Synonyms: selenoneine anabolism; selenoneine biosynthesis; selenoneine formation; selenoneine synthesis
Parent terms: is a amino-acid betaine biosynthetic process; is a modified histidine biosynthetic process
